Factor: ESR1 (estrogen receptor 1) (part 9 of 19)
Species: Homo sapiens
Database: GTRD 20.06
Method: at least one ChIP-seq meta-cluster of the factor in the promoter, -1000 to +100 bp from the transcription start site

Bound genes, continued:
AQP6 SNORD87 TNFSF12 PSMC4 ALG3P1 NCF2 LRPAP1 ENSG00000273885 MAL2 RPLP0P6 RNU6-1158P ENSG00000235681 ENSG00000231100 CLDN8 ENSG00000271002 ENSG00000256582 AC103925.1 LOC100130177 CLEC1A RAB4A-AS1 AC025262.1 ENSG00000259350 RNA5SP331 AC110716.2 RN7SL155P
ENSG00000255666 ENSG00000217447 CTNND2 ADAM12 PCDHB17P AC092567.1 DDERMMAL AL356387.1 ENSG00000253120 TRGJP1 AC007496.1 PPP4R1 FGD5 AP001025.1 ENSG00000254762 MIR487A CDC25A EDN1 LDAH CYP2U1 CATSPER2P1 ZNF639 KLB AC078880.3 ENSG00000262001
LRFN4 AL035541.1 ENSG00000279837 ENSG00000279546 SHMT2 AC108025.1 ENSG00000280345 ENSG00000249727 TPSAB1 METTL21A DBH TUBA4B ENSG00000247903 USP38-DT ENSG00000272078 ENSG00000229462 BRD2 BUB1 RNU4-86P IRF7 ENSG00000199691 FGF11 PTPRT AMY2B NUTF2
ENSG00000270960 RN7SL634P AC003982.1 METTL17 AC021192.1 MIR6863 RIOK2 LOC124904362 LARGE1 CCNI DAGLA SNORA16B AC099552.3 PPP2CA OR11H5P MXRA7 USP42 LOC112268032 FCRL3-AS1 ENSG00000278939 PTPRQ EEF1B2P5 ENSG00000214200 ENSG00000271970 TMEM132D-AS2
AC005840.2 FABP1 GTF2A1 LINC02022 CAB39 ENSG00000230373 SPIN3 ENSG00000214823 ENSG00000151067 RPL26P12 MIR6759 TMEM156 SCAMP5 ENSG00000252473 IFITM9P ORMDL3 AL583810.3 MIR7843 SEMA6D RNU6-233P SSTR2 CTAG2 ENSG00000269941 LOC124900498 ENSG00000280364
ZNF419 FAM230E TRPC6P7 C5orf15 LRRC8C-DT AC026333.4 PTPRN2 SPATA22 DPY19L2P1 CCDC141 ENSG00000270287 RN7SL123P AKAP14 CCDC68 COX7C RNA5SP230 AC008517.1 ENSG00000236244 SIAH3 ENSG00000251624 TCEAL3 PCDHB15 EIF3LP2 LOC124904522 ZNF280B
MIR6769B AC016588.1 ENSG00000231599 OR8B4 LOC105371079 CIAO2AP1 DPY19L4 MIR3913-2 EIF2D AC111194.1 AC105031.2 LINC02509 OR5AZ1P LIF-AS2 ULBP3 MIR1285-1 CLDN9 DDX3X MIR6792 BNIP3P47 DHX15 ENSG00000179899 ENSG00000263050 AC046158.2 ENSG00000268067
CCDC140 PIGU RNLS FREY1 ENSG00000262097 SNORA11B ENSG00000182912 EPPK1 AC067945.2 CBX1 RNVU1-14 ENSG00000228909 AC239868.3 ENSG00000275948 GAPDHP36 MAFK TXNRD1 RBMXL3 ANKRD54 AP005262.2 BRICD5 ENSG00000259047 LINC02561 HMGN1P15 WDR35-DT
ZNF264 KPNA6 RNU4-65P CPNE7 INMT UBE2I-AS1 ENSG00000245970 HNRNPA1 RNA5SP418 AC023394.1 PSG10P SEC24C MIR4428 RNA5S17 IRX4-DT BTBD18 ENSG00000270281 FNIP1 AP000893.2 NLRP14 LOC124904585 ENSG00000276520 YOD1 ENSG00000270289 HCCS-DT
PTX3 HOXA5 RN7SL697P NIBAN1 AL356309.1 ENSG00000258244 RAN ENSG00000256994 RPL37A ZNF850-DT ENSG00000226693 GADL1 TMEM255A AC022613.3 TEX41 ITGA5 AL138787.2 AL358472.4 LOC124900321 CATSPERQ YTHDF2 TRMO PFKFB3 AC022211.1 LINC00680
PRDX1 ENSG00000218418 MAP3K4-AS1 CSNK2A1 ENSG00000174028 AC012065.1 RPL11P3 ART4 TMEM92 C6orf118 CCL16 TSKU-AS1 LOC105378066 NUBP1 LIN9 ERF GRIK5 LINC03022 ZC3H10 MIR548H3 ENSG00000257935 ENSG00000258230 AC096745.2 AC107027.3 PRB3
ENSG00000232073 ANKRD27 AL358933.1 PLIN4 FAM230I OR10D3 RPL41P2 ENSG00000238041 AC104458.1 ENSG00000260818 LINC02550 AC012511.1 TRPS1-AS1 LCP1 PTCH1 AC099063.1 AC243961.1 LOC105374235 INSM1 CD8B2 CDCP1 DNTTIP1 Z82217.1 SERBP1 RNU6-1016P
TNKS2 ENSG00000253237 ENSG00000281267 MYBL2 C2orf69 MOGAT2 HERC2P2 LINC00681 FAT1P1 RNU7-129P ZNHIT2 ENSG00000269483 ENSG00000281295 RN7SL856P OR5BR1P DRAP1 DDX60L AC021755.3 H2BC13 SNORD115-18 TCF7L2 ASCL2 Z99774.1 LINC00606 LOC105377203
AL137804.1 ODAD2 ENSG00000228173 TMEM14EP ARHGAP15 LOLI1 ENSG00000223847 ENSG00000229289 OSBPL6 ENSG00000226096 AC009054.1 ENSG00000237939 ENSG00000257465 AC005609.5 TBX20 ZNF559-ZNF177 UPF3B GANC ENSG00000234814 ENSG00000250343 YRDC ENSG00000229658 AC020908.1 CATSPERE RPS27AP1
AC010809.3 LOC105374629 ENSG00000275772 RNU6-1308P AC072062.1 ENSG00000256951 KLRG1 ENSG00000278236 RNU2-51P GOT1L1 WDR31 RNF207 CA13 CDC20B ENSG00000280544 AMH RPL18AP3 AC145207.7 CCDC194 MRM1 ENSG00000258210 ENSG00000269021 IGSF3 OLFM2 ENSG00000268685
KCNE1 GSX1 ENSG00000280033 AC007652.1 MTND4P14 CLN8-AS1 LRRC45 B3GAT2 ENSG00000280417 CNRIP1 BRD7 CLHC1 KLRC1 HYOU1 WDR24 SIPA1L2 RNU6-788P AC133540.1 MBTPS2 MBD3L1 ENSG00000237499 LINC01929 DYRK2 ENSG00000253784 MRPS36P3
RALGPS2 RNA5SP84 OPCML-IT1 CD5 ZFP62 AC015660.3 UBE4B ZNF204P TRIOBP HIP1 ENSG00000271544 RNU6-560P MTCO2P12 RPL13P6 BBS12 ENSG00000254348 RNU2-63P LINC02643 TEX38 AC005034.5 MIR4634 ENSG00000234087 ENSG00000233565 SPACA1 Z97200.1
RNU6-308P ENSG00000279473 TNRC6C-AS1 SMG9 RPL31P39 TAF15 EWSR1P1 RNU6-600P MIR6859-4 SERPINF2 MIR302CHG RN7SKP276 MIR3171 KLHDC7B ENSG00000280015 HACD3 ENSG00000263307 ZNF519P4 ENSG00000276189 ALLC IGHV3-71 AL358790.1 STON2 ENSG00000237892 RGS14
ENSG00000273750 ENSG00000214067 ENSG00000223749 MIR1323 ENSG00000213310 ENSG00000264772 ENSG00000251334 CPEB1 SLC5A4 GATAD2B ENSG00000220130 ENSG00000283445 AC040904.1 CNTRL ENSG00000232144 MIR4441 EEF1DP7 ENSG00000253225 AL031663.3 RPS11P5 ENSG00000225857 ST13P4 AFG2A ENSG00000273179 AL162400.1
RN7SKP59 AC027688.1 AC105046.1 RAP2A ENSG00000233717 AL031386.1 KRTAP9-8 ENSG00000248510 PRMT5 LIMS2 ENSG00000227212 ENSG00000259943 FAM91A1 PRAP1 LOC107984643 OR5A1 TIGD3 SLCO4C1 ENSG00000233018 AC103853.1 DNAJC4 FAM3B CHMP1A VLDLR ENSG00000281883
MTMR10 ENSG00000280189 SHROOM3 ENSG00000230118 SALRNA2 AC090138.1 CSHL1 ENSG00000254465 LOC105379109 GLYATL1P2 ENSG00000258184 CT45A10 IQGAP3 AJM1 ENSG00000199730 ENSG00000261714 AP005329.3 ENSG00000259984 RMDN2 ENSG00000257611 RICTOR ENSG00000274381 AC004691.1 ENSG00000238837 PSG4
ATXN2L GPRASP3 ENSG00000264345 ENSG00000229119 UCHL3 LINC02614 PTTG3P RASA3 AC087190.1 ENSG00000240107 AL117378.2 AC000035.1 AC004466.2 ARHGEF26-AS1 ENSG00000257989 MIR515-1 AL133551.1 AC007448.3 OGA PCDHGB5 ENSG00000270986 OR10AD1 RAMP2-AS1 TOPORS RPS20P25
AP007216.1 UBA7 LINC02523 MIR487B TUBB4BP5 MIR924HG CITED4 HNF4A ENSG00000277971 ENSG00000256637 LOC124901051 ENSG00000227590 NTRK3 ENSG00000232600 MBOAT2 GAS7 RNU6-144P LMOD1 AP001363.2 MIR1238 RN7SL764P MIR3936HG ASB4 PI4K2B LINC01572
AGK-DT LINC00517 ZNF383 ENSG00000227493 AC073655.1 FTH1 RPS29P20 ENSG00000228002 ENSG00000277689 AC002091.1 MAPK10 AC091946.1 KLK1 KIFBP LINC02026 LINC01053 PEBP4 CBFA2T2 ENSG00000279530 ENSG00000279254 IL6 PKM TRAV39 PTAR1 AC002094.4
FIGNL2-DT AL390726.4 SLC17A8 STX18 AZIN2 ENSG00000280423 AC003973.1 RPL7AP73 ZNF576 ITGB8-AS1 ENSG00000227062 PIH1D2 ENSG00000279373 SUSD5 NAA60 CYP11B1 CIZ1 GNPDA2 ENSG00000255916 OLA1P2 MIR6124 ZNF883 THRIL SDCBP2 HID1
DLEU2 LOC646012 MATCAP1 AC003965.2 SLC2A4 ARL5AP3 ENSG00000230661 ENSG00000248778 RPL21P78 RNU6-574P FGF8 ARHGEF28P1 LINC02612 CRIP1P3 LRRC58 ROCK2 RN7SL664P LY86-AS1 STT3B MICU2 FCAMR MIR1249 MLF2 PSKH1 WASF5P
SYCP2L RPL23AP97 SH3GL3 NOTCH2 ENSG00000234076 ZBED3-AS1 ENSG00000233747 MTND1P11 SNORD114-7 POU3F2 ENSG00000243423 ENSG00000236773 AC022441.1 ENSG00000213684 ENSG00000213170 ITGB6 ENSG00000238268 MIR4652 ARIH2OS ENSG00000235563 ENSG00000269741 PCSK1N MIR4420 ENSG00000280359 IGKJ1
ENSG00000236199 ENSG00000213228 SPRY1 TEX53 OXSR1 PPP5C SRGAP3-AS3 RBBP6 C5orf47 TMEM130 AC105429.1 PITPNM2 ENSG00000242613 ANXA2R-AS1 RPL36AP34 MED4-AS1 ENSG00000274420 ZNG1F PLPP5 MIR379 ADRA1A RNA5SP48 AF015720.1 RNU6-1204P TLCD4
AC027702.1 SNORA9 AC094105.1 ENSG00000282996 TRAV9-2 ENSG00000270149 ENSG00000255204 RPL18P1 RPL37AP2 GDPD2 C1QL1P1 SPMIP5 LINC01304 ENSG00000232305 ENSG00000230789 LINC00639 AC131238.1 ENSG00000182921 LOC124904812 ENSG00000257773 ENSG00000279959 LINC01831 FBP1 ENSG00000283485 PTP4A1P3
NEPRO-AS1 DPH7 LMNTD2 TASP1 RIMS3 PDCD5 PIP5K1C AC090360.1 ENSG00000218173 ENSG00000224667 OR13A1 Z82214.1 KIF2C HOXA2 DISP3 ST7-AS2 SLC7A8 CCL4 RNU6-906P UBE2D4 ENSG00000271430 UBXN11 NCAM1 THOC1 AC027088.2
ENSG00000257288 DOT1L MIR6071 GJD2 OR10H1 AL590560.2 PKP2 AC104521.1 ZNF671 ENSG00000274716 TUBBP9 ENSG00000256211 BHLHA9 TRMU ENSG00000283518 AC005746.3 AC068987.3 LINC02055 RNU6-1011P RNU7-141P LINC02226 MILIP RIC1 ENSG00000260352 CHGA
IGHA1 AL512791.1 MIR378D1 SNED1 GNB1L ENSG00000223715 SUDS3 MTND2P16 PREP-AS1 TLR4 ENY2 SNORD113-1 NPPC RNU6-849P ENSG00000280110 RPS8P9 RNU6-593P RS1 EPPIN SCN2A VAPB MAP4 ENSG00000279340 CXCL9 SNORA44
ANKRD23 HACD2 AC016396.2 AQP7 FBXO22 INTS3 ENSG00000236269 PCBP2P3 AC003688.2 DDX3P2 OAF GBE1 ENSG00000259346 NRAS RNU1-103P ENSG00000229840 LOC124903372 ENSG00000255293 SLC7A10 ENSG00000237934 TLK2P2 AC012291.2 RNU2-58P ST6GALNAC2 LOC102724220
ENSG00000230820 ENSG00000240875 AC064853.1 ENSG00000235339 ENSG00000272057 WDR49 IGLV1-40 METTL25 ENSG00000263293 AC007603.1 PSMC5 FBXO43 PDLIM1P2 SPIB TRBC1 MCM8-AS1 ABTB3 TUBB3P1 ENSG00000232722 KRT20 LINC00558 ENSG00000271220 LOC124906339 GPD1L DMPK
ENSG00000238168 AC010445.1 DZIP1 PTGES3 AC117500.1 TEX47 MIR1237 AC087241.4 MIR4472-1 ENSG00000241383 LOC100533670 TUBB8P8 GK3 ENSG00000273721 AL117336.1 RNU6-1257P PRELID3BP2 LOC105378333 MYO16 NFKBIB PRRG4 AC005899.7 SSU72L6 SYTL1 S100A16
AP003351.1 DCAF6 FCER1G AL158817.1 SLAIN1 SLC49A3 ENSG00000204060 RNF115 IGHV1-67 AC098614.1 AL391095.1 EMC4 COX7CP3 ENSG00000273851 MTIF2 ZKSCAN1 MIR3155B SEL1L2 PSMC1P3 KIR3DL2 ENSG00000279482 AL157762.1 AC023830.3 PPEF1-AS1 GPR21
MARK2P18 AC104151.1 LINC01258 ENSG00000282870 LOC101928392 MIR1322 LINC02282 ENSG00000230994 DSCC1 AC011477.3 CNTNAP5-DT DOC2A ZDHHC20P3 RNU7-176P LOC154449 CEACAM3 ENSG00000268564 GTSE1 MIR6728 ENSG00000217314 AC106706.1 AP005264.3 IGHV3-23 ENSG00000245156 ENSG00000241932
MIR526B ABHD14A-ACY1 TNFSF14 ENSG00000219507 PSPN SRSF9 PSMD3 ENSG00000270008 MAP2K5-DT PCDHB11 MIR1915 ENSG00000269486 CDKN2B ENSG00000227968 ENSG00000261333 AC087439.2 POU4F1 ENSG00000260005 AL353803.4 ENSG00000184012 SNORD100 ENSG00000251424 CCT8 PRR19 ENSG00000278990
SLA2 LOC340512 LOC643307 AL592309.2 GTF2A1L AL589986.1 ZNF316 DOK1 EBF1 ASMER1 SLC25A11 MIR6798 CATSPER2P2 CACNA1C-AS4 DLX6 IGHD3-3 NAIP RNU6-9 ENSG00000248019 AC012506.2 PCBP2 ENSG00000221879 ENSG00000260234 LOC107985659 ENSG00000224961
XPC TMEM259 RN7SKP85 NDUFS4 ENSG00000236562 ENSG00000276486 PIAS2 RGS7 ITPR2 ENSG00000282206 ENSG00000231261 ENSG00000258544 SYT10 NKAIN4 AC023421.1 ZAP70 RNA5SP221 TNFAIP1 RBPJ SUMO2P15 RHOXF1-AS1 UFL1 IFRD2 ENSG00000260861 NUP133
AP005203.1 GJB3 RN7SL442P AC084357.2 TMEM65 PECAM1 APIP PLEKHG2 ENSG00000225014 ENSG00000276730 LINC02082 ENSG00000256424 ANKRD6 MN1 PDC ENSG00000224407 ENSG00000277468 LOC105371559 SEMA3F ENSG00000213926 LOC124900348 ECHDC2 CFP RNU6-332P MRTO4
ENSG00000264093 ENSG00000236617 CDH7 ENSG00000230637 BKGD LINC02066 APEX2 SKIL ENSG00000250500 KRTAP5-1 TRIM40 LINC01068 TMEM78 AC026367.3 AL365356.3 ENSG00000249669 AL133245.1 YLPM1 MRPS16 AL359475.1 GLB1L2 ENSG00000249049 TSKS UBXN2A ENSG00000279637
ENSG00000234170 CRISP2 WNT9A AC130324.2 RNU6-474P MYEF2 KRTAP1-4 RTN1 ACTR3B ENSG00000166104 CD27 MRPL35P2 ITPA ENSG00000253218 AC092295.1 ENSG00000241592 TNFSF8 ENSG00000271500 LST1 AC010504.1 MIR378C AC010733.2 LOC101060067 PRDX6-AS1 SRP72P1
NFE2L1 ZNF776 ENSG00000256774 PKD1L2 RN7SKP202 ENSG00000271150 AC008663.3 LOC124904671 ENSG00000277986 CBARP CALCRL ENSG00000265061 ENSG00000237888 G2E3 GARIN5B AC135782.2 SMC5 ENSG00000238029 ENSG00000257254 ATP6V1FP1 EPB41L3 ENSG00000220378 ENSG00000224412 ENSG00000202512 FYRD1
LOC105373352 ESRP1 AL162385.2 PLEKHA6 RNU6-832P RRM2 ZFP90 TYW5 ENSG00000280389 WDFY3-AS2 CAVIN2 ENSG00000232161 ENSG00000227615 COMTD1 ENSG00000213443 ENSG00000283460 AL135902.2 GNLY PCCA PECR ENSG00000283525 ENSG00000223962 ENSG00000226117 DLX3 AL138831.1
ENSG00000225236 RN7SKP68 LOC105375878 ITGA1 ENSG00000220739 AC008760.2 UBE2D3 RN7SL384P CETN3 ELK4 RHOD ENSG00000224815 POC5 LRRFIP2P1 AC008083.4 ITFG1 ENSG00000259990 LINC01849 RNU6-729P PXMP2 ZNF101P2 MIR3945HG LOC105371956 RPS10P13 RADIL
AC009242.1 ENSG00000227398 ARSI OR9G1 OR13J1 ENSG00000260123 LINC01239 RGPD4-DT ENSG00000259788 PYDC1 AC113143.1 SLC44A4 ENSG00000260882 ENSG00000234043 MAPK8 AC009120.2 ENSG00000237323 AC109460.4 ENSG00000233713 BDP1 ENSG00000236857 AL133230.1 OR2W5P BSPRY ENSG00000213830
ENSG00000206828 ENSG00000279358 LOC124904695 ENSG00000214330 ENSG00000213701 CSNK1E AC093281.1 ENSG00000252824 TRHDE ENSG00000234688 RNU7-93P MTCO2P4 ENSG00000258993 ADAP1 AC012513.1 CIDECP1 A1BG-AS1 ENSG00000260093 PTDSS2 CEP89 RABGEF1P1 ENSG00000263125 AP002761.4 ENSG00000248231 CNTN6
RPS29 RNU1-146P ENSG00000232646 ZFAND3 AC022034.4 LOC124902338 PLPPR2 ENSG00000250348 NDUFB3 LINC00613 ENSG00000228860 AC090409.2 ENSG00000230571 AC133550.3 ZNF575 LINC02305 DAOA-AS1 ZSCAN32 AP003119.3 SEZ6L2 AC007423.1 ENSG00000223721 ENSG00000226013 TAS2R5 MIR4653
OR4C49P PRKX-AS1 RNU6-1145P UBE2E2-DT LINC02148 CHST8 SLC22A3 ENSG00000230879 ENSG00000259459 AKR1C7P AL606537.1 SEPTIN3 MYL6 ENSG00000225807 TMEM176B MEDAG AC099786.3 SPECC1-DT RNU6ATAC40P RNU6-401P NPB ADGRA3 XNDC1N TMED3 RN7SKP242
ENSG00000259164 AC093732.2 DNAJC21 NSD2 MIR1183 ENSG00000213560 MIR190B ALDH16A1 AC006458.1 AKR1C3 AC004594.1 ZSCAN5A PSEN2 MIR762 LINC03065 RASA1 ENSG00000275688 AC005224.1 ENSG00000224232 FN1 CTU1 EVA1B GREB1L RN7SL188P ENSG00000279306
GJA10 AL133481.3 TRIM34 EDEM1 ENSG00000279076 RPS2P50 PCDHB13 ENSG00000277486 AC018511.2 PLAT ENSG00000233133 GPX1 PHLDA2 ENSG00000255595 YKT6 SIRT7 ENSG00000226057 ENSG00000254270 LOC101927839 GK2 SLC38A11 RN7SL516P ENSG00000258859 C4B RPS2P52
ENSG00000224291 ENSG00000230899 ENSG00000256810 LOC100421201 OSGEPL1-AS1 KDM1A ENSG00000229007 PDYN-AS1 IGLVVII-41-1 POFUT3 ENSG00000238040 RAB26 MIR6870 METAP2 KHNYN RNA5SP194 NREPP2 ENSG00000219797 ENSG00000230415 ARMC6 ENSG00000233549 TRBV24OR9-2 ARPP21-AS1 MED31 GYG1
BEAN1-AS1 ENSG00000230290 CDC6 SMPD3 ZNF581 ENSG00000260165 RPL28P5 ENSG00000274346 RPS21P5 ZSWIM8-AS1 ENSG00000233827 ENSG00000215483 ENSG00000273444 MIR562 MIR301A RPS23P1 ADM2 ENSG00000258462 SNORD3H AL021408.1 AC091769.2 OR52I1 SCAND1 ENSG00000267305 MIR4445
LINC01198 ENSG00000253445 HCG18 ENSG00000213197 ENSG00000239995 NEDD8-MDP1 GAPDHS RN7SL93P ZG16 MIR500B SSX13P LOC105370455 RNU6-399P ESYT1 AC107926.1 FAM185A AC096588.1 GLA AC106874.1 LARS1 SLC39A3 LUARIS RPS19P5 AC005901.1 RNU6-238P
AL732292.2 HAR1B ENSG00000224466 LOC124900444 AC024132.2 ENSG00000272006 LOC124900316 ENSG00000242911 CNNM1 ENSG00000228305 AC034206.1 CD37 ENSG00000255563 ENSG00000225193 LINC01697 RERG AL022313.3 ENSG00000261190 RN7SL193P AHSG TAF1L EHMT1 LOC105372244 UBXN8 VIL1
BNIP3P33 ENSG00000233013 ENSG00000256937 MIR569 KCNK18 AC009965.1 MIR4540 ENSG00000283141 PTPRCAP ENSG00000225827 AC107308.1 DEPDC1-AS2 TTC39C HNRNPMP2 ENSG00000278980 NLRC4 UGT2B10 RNU6-476P NACC2 CEACAM5 ZNF652 NOP2 AC020922.3 MED9 AGAP3
SNORA73A NRBP2 AC010680.3 LINC03236 BNIP3P26 ENSG00000235062 TUBBP1 PARD6G ENSG00000267471 FBXL12 DERL2 NPIPP1 ENSG00000270708 GIMD1 DUXAP8 EIF2AP1 NRSN1 ENSG00000263684 HMGB3P26 ENSG00000278531 ENSG00000216412 CNOT1 ENSG00000275634 ENSG00000219681 C9orf43
AC090518.1 LOC105374645 ENSG00000232491 AC061975.4 CCN5 EIF1P5 DERL1 PLA2G2C ENSG00000227011 AC136475.7 LOC100130587 AL442067.1 OAZ1 TICAM2 ENSG00000188314 AP000793.1 RN7SL170P RNU7-20P PPAN LINC01699 RCVRN ENSG00000220412 MRTFB CHAC1 ENSG00000235190
RNU6-208P EWSR1 GALNT15 ENSG00000237964 DIP2B ATP5IF1 HYI TEX54 ENSG00000242507 AC012531.1 LOC105376440 FOXE1 ENSG00000279713 CZIB-DT AC116158.1 RN7SL598P TRIM37 RNU2-4P YIPF2 NCOA2 DEFB126 ABCC5-AS1 MIR6799 TYRO3 NCOA6
CYP2A7P2 AC016168.1 LOC102723878 FGFR1OP2 VSTM1 INGX AC092598.1 SFXN2 LINC01924 KIR3DL1 FANCE FKTN-AS1 CCL5-AS1 LAMA1 SMG8 HPGD SOX3 LINC02915 KRTAP21-1 POU4F3 ENSG00000249773 RNVU1-33 ENSG00000270620 ENSG00000277553 GNAS
AC079305.1 AF241728.1 CEP43 PCDHA3 AC099550.1 POP7 IRF6 ELAPOR2 ZNF414 ANAPC2 ENSG00000272579 ENSG00000259579 ENSG00000271560 ENSG00000237901 RN7SL265P AC008870.2 ENSG00000224579 AC107373.2 CHURC1-FNTB TOB1 RNA5SP287 ENSG00000227427 ENSG00000255377 AC069503.1 SEMA6A
AC019133.1 LINC00254 SNORD115-38 GNPNAT1 FAM133B PRCD ENSG00000229088 AL137001.1 KDM4A AP000777.1 AL031186.1 ENSG00000277922 SNORD70 SPATA33 C1QTNF3-AMACR MPC2 LINC01738 ICAM5 ENSG00000258895 ENSG00000234534 MIR206 AC104260.1 ENSG00000254732 AC147067.2 ENSG00000229921
PHF12 POGLUT3 AC018761.1 AC017048.2 SLC22A10 AC021594.2 IVL C2orf69P4 AC007786.2 ATF3 GAA AC068672.1 AC023137.1 AL031595.3 SLC35H1 RPL31P5 ENSG00000230043 SRSF8CP KRT18P64 ENSG00000228081 ENSG00000263126 LINC01100 SLF2 AC005332.3 AC005841.1
ENSG00000279374 MIR659 AC114928.1 LOC196469 ZNF426 RWDD2A NCAPD2 SELL COLEC11 ENSG00000272021 ARL15 DPY30 ENSG00000237828 AC002101.1 ENSG00000241499 CRPP1 LOC105371083 SPECC1L ENSG00000259227 ENSG00000267692 ENSG00000256346 SNORA47 ENSG00000279869 FABP7 ZNF610
SLC35A1 CCDC116 ENSG00000279462 LOC105369911 ENSG00000224324 ENSG00000231937 AL513348.1 PHLDB2 IFT74 DNAJC25-GNG10 NMU DDX54 ENSG00000225885 AC013762.1 TRAF3 AL139124.1 SOX6 AL590483.2 ABAT ENSG00000237653 RN7SL117P AC112176.1 GARNL3 ENSG00000236325 S100A3
ENSG00000258463 PNRC2 ENSG00000267371 AC107294.3 ENSG00000280170 NIPAL4 AP005482.2 PCDHB18P ENSG00000275138 TNC DNAH10 TNFRSF11B AC022537.1 ATF6 DOCK11P1 ZNF880 ENSG00000237722 LOC101927847 RPL27P2 ENSG00000227160 SUOX LOC100421468 SNORA36B DBP RNU6-887P
TEFM RPL9P2 UCN2 COA7 PCLAF ENSG00000269082 ENTPD8 MT-TE MAGEA8 ENSG00000248208 GYPC LINC03146 C10orf67-AS1 AC019118.2 CCDC169-SOHLH2 AL080251.1 RNU1-94P ENSG00000248122 RNU6-421P MIR7156 GNL2 GALE ENSG00000236343 AC082650.1 PDZD4
FGFR2 ENSG00000272917 CYP3A43 HLA-DMB NEURL1 CEBPA ST8SIA6 LOC124900893 TRIM17 LOC124901635 CEP83-DT LINC01241 ENSG00000279420 SNORD113-2 AP001429.1 RPL17P46 LRRC74A MED19 MIR381 MIR7159 ENSG00000231561 SLC25A18P1 ENSG00000204662 SLC14A2 LOC124902596
AC044840.1 AC127496.2 UQCRQ ENSG00000248751 RNU6-106P LOC100128601 ENSG00000259592 AL020996.3 HSPA14 RPS4XP10 GNGT1 MYL6B-AS1 GMFB AC025521.1 ENSG00000243721 RPL23P4 OR2T32P ENSG00000231302 TAF2 AC084211.1 FSD1 HTR1D AC012557.2 FANCD2 BTBD19
LINC01742 AP003900.1 MOBP KIAA1217 ENSG00000232118 ENSG00000214027 AC233728.1 ENSG00000276548 RNU1-142P RNA5SP461 TUBB8 JAK2 RNU6-1004P MCF2L2 SYPL2 ENSG00000275339 AC106754.1 MIR6864 ENSG00000213117 AC099567.1 ENSG00000282306 TEAD3 LOC102724710 LOC100287014 ZNF674-AS1
CNDP1 AL590705.1 ENSG00000233716 RNA5SP380 ENSG00000237000 RPL17P31 RASSF8-AS1 C6orf89 ENSG00000250045 PEX39 LINC00376 LINC00297 ENSG00000271587 SBNO1-AS1 TRAV8-6 PPM1AP1 ENSG00000240132 ENSG00000248121 ARHGEF7 ENSG00000267895 RHOBTB3 RPL7AP77 BX322559.1 OAT AC009318.4
CU104787.1 ENSG00000268107 ENSG00000249664 TPRKBP2 GM2A AC024337.2 FBXL8 NR2C1 AC025271.3 CHST5 AC018653.1 KCNH5 CEP192P1 KYAT1 OIP5-AS1 UNC93B5 ENSG00000243802 MIR3651 ENSG00000266149 OR10V1 CCDC190 AC119427.1 AC108516.1 AC018410.2 MIB1
RN7SKP219 ENSG00000253853 TRAJ58 C1orf162 AL357140.2 SPCS2P1 MIR4638 GACAT3 DPPA3P3 ENSG00000271198 GABRA6-AS1 HNRNPK ENSG00000224459 DAB1 RPS24 RNU6-1330P ENSG00000276675 SPAG17 RAB36 WDR91 AC092920.1 SLC16A2 PRPS2 RNU6-780P ENSG00000278106
ENSG00000242791 AC020978.7 AP003068.3 OR4F13P XRCC6P2 BCAN SPC24 RASSF7 ZNF596 AC005614.1 AL683807.2 LOC101927093 ENKUR LOC124900551 AL592078.1 PAM RPAP3 OR10D5P ENSG00000279759 ENSG00000214273 ENSG00000237389 CD101 MRGPRX11P SRD5A1 ENSG00000273844
AC092435.1 AC021860.1 LOC100419830 S100A8 AL512604.3 ENSG00000230046 ENSG00000248803 RN7SKP175 AL109659.2 LINC01654 ENSG00000231236 ZMYND15 AC016542.1 ENSG00000229932 ENSG00000202187 RPS4XP16 RPLP2P1 ENSG00000213332 ADCYAP1R1 SNORD115-40 SPMAP1 RARS2 RNU5B-1 RPL9P22 LASP1
TNFRSF10B MIR376B MTAPP2 RPL31P34 LINC00174 ENSG00000272888 ENSG00000279696 ENSG00000250244 RBM19 U95743.1 ENSG00000233691 MMP3 ENSG00000229325 ARHGEF10 ENSG00000267779 ENSG00000271272 RNVU1-18 ENSG00000273998 STK4-DT ACRBP MIR3939 ENSG00000279007 SGPP2 RWDD3 ENSG00000279958
DNAJC28 ZNF536 STOML1 NSD1 JPT2 COX7B RAB20 RPL26P28 LINC02223 ENSG00000275559 ENSG00000243352 NLE1 MTND4LP5 AC008991.1 RNA5SP213 AC133106.1 SLITRK3 AC012640.3 H3P1 ENSG00000232204 NR4A2 ENSG00000267472 AC011933.4 SSX2IP ENSG00000219150
RPL7P10 SMAD3 RNU2-2 ENSG00000132832 GUCY2D XK PLS3 ENSG00000242531 MGAT4C WDR19 HELZ2 AL356108.1 MIR4493 DYM-AS1 ENSG00000266981 NR3C2 AC116025.2 KRTAP5-5 ENSG00000253971 AGAP9 FGF16 SFT2D1 ENSG00000226543 TEK CAMKV
IGHJ2P ZNF507 AL078587.1 FOXR1 OR4A47 OR7E23P RNU6-295P SRCAP ENSG00000283224 ITGA9-AS1 HDHD5-AS1 ENSG00000234356 EPHB6 ENSG00000255442 ENSG00000226965 ENSG00000233511 ENSG00000200379 COG2 CD81 ENSG00000220924 DSCR8 LINC01527 RGS8 PAK1IP1 CCDC51
WNK4 AP005131.6 BZW1 GNAO1 EBLN3P CEP192 ZNF638 PCNX3 BRAF PTPRT-AS1 AC092140.2 COL6A1 AC006058.1 ENSG00000250376 TRAJ41 HPN GOLGA7 LOC101059974 ATP6AP1 OR7E59P RPL21P8 AL445223.1 AL161668.2 CGB2 ZNF384
RNA5SP452 COL6A5 ENSG00000253377 DNAJC3-DT AC008906.2 LSM5 ENSG00000232958 TMEM129 MIR548BA MIR5589 SOAT2 RN7SKP156 CFAP73 SNORA80A ENSG00000270500 ENSG00000259363 ENSG00000266994 RNU6-584P ENSG00000251680 TMEM141 LDLR ACAN ENSG00000177447 ENSG00000249772 MSLNL
ZNF688 CPLANE1 SNORA50A ENSG00000260899 IZUMO2 SNAI1 Z82173.1 SRGAP3-AS2 RNU6-1215P SCRN1 ENSG00000283005 AHCYL2 CGB7 HRH4 LOC124904039 LOC124900212 AC091564.3 MED15P6 GPR153 ENSG00000230866 KRT18P46 ENSG00000248794 POLR1B ENSG00000239405 ENSG00000279183
ENSG00000268015 RNF217-AS1 RNU6-1236P NMT1 ENSG00000201078 ENSG00000227556 AL606760.2 RNU7-170P RPL13AP22 GCG PRSS3P4 FNDC4 ENSG00000255308 RNU6-517P ZNF48 LOC124903413 ECRG4 ENSG00000242147 OR10T1P CYP3A5 RPL7AP71 ENSG00000279398 ENSG00000276385 RNY1P4 RN7SKP15
ENSG00000275656 ADAM33 LOC101929609 ZBTB43 ENSG00000268744 MIR520G ENSG00000269540 TTC16 SLC29A3 EMSY AL645608.4 ENSG00000253799 ENSG00000234418 LOC105378798 ENSG00000279877 ENSG00000244561 TCF4 MYC TMEM70 TSLIG3C RN7SKP154 ENSG00000238061 TGDS TOLLIP AC004771.4
MED1 CALM2P4 OR5S1P CFB LINC02236 TCL1A MAVS CYP46A1 SEPTIN2 ZNF200 RNU6-360P AC023790.2 DDX11L2 NTRK3-AS1 ENSG00000229816 RNA5SP463 ENSG00000228259 TMEM252-DT HOXC6 TRAJ59 LINC00567 DIO2-AS1 CCDC88B TRBV19 FAM174A-DT
MIR1972-1 NOTCH2P1 H3C10 ENSG00000170647 ENSG00000273352 FKRP MIR4322 LOC402229 KRT18P42 ENSG00000280127 RN7SL141P AL691515.2 ENSG00000282885 INPP5F BBOF1 BNIP3P28 ENSG00000265460 C1QBP MOCS3 RNA5SP467 CACNB3 LSMEM2 TMPRSS7 COMT GPM6B
ENSG00000270673 PAGE4P1 ENSG00000269966 AC021035.1 BRSK2 EFNA5 ENSG00000254842 AC012409.3 ENSG00000249240 ENSG00000278130 AL096701.3 SESN2 ZCCHC4 RGL2 SDAD1P1 RPL7P50 ELF4 ENSG00000265574 PRRG3 TRBV30 AC011477.2 PARVA RNU6-562P PPP2R3B RBM26-AS1
AQP7B MIR105-2 ENSG00000280303 LINC02029 LHX6 ARHGEF7-AS2 BBX SNORD105 AC020908.2 ENSG00000228590 LSM3 C19orf38 RAB41 AC008687.2 SASH3 ENSG00000242062 MIR4427 SCDAL ENSG00000229016 ENSG00000231124 CYSTM1 SERPINB13 AL445183.1 AL035404.2 AL691420.1
AC106795.5 LOC105369995 AC007922.3 PDCD6IPP2 OLFML2A CTAGE10P MRPS31P1 RN7SL616P RN7SL431P ATP6V0D1 ARHGAP42P3 ENSG00000254892 CHAF1A LINC00670 ENSG00000228318 FAM131A CYP2B6 EEF1DP1 LRRC73 OR5BN2P MT-CYB ENSG00000234678 NUTM2B-AS1 RNU6-1028P RN7SKP76
IL21 DGKB AC078795.3 MIR3682 DCAKD AC130456.5 TDRD1 AL731568.1 CBLN3 ENSG00000231346 NUFIP2 ENSG00000276919 RBFOX3 RNU1-73P SOX2 ENSG00000227454 ENSG00000251235 ENSG00000236115 AC048344.4 AC010551.3 AC006372.2 ENSG00000251298 RPL7P4 RBAK GNG4
SNORD115-34 HIRA RPS17P1 ADAMTS4 SEPTIN7P11 PRDM4 ENSG00000230160 ENSG00000203531 DHRS1 MAPK6-DT INO80C CACNA1E RNU6-939P AP005482.3 ZNF445 PSME4 MIR302D RNU6-869P FLYWCH1P1 AC117386.2 AC025031.3 LINC01159 ENSG00000244292 TBC1D10C ENSG00000235009
RN7SKP73 LINC02213 RNA5SP482 ENSG00000220377 AC121338.2 ENSG00000237436 TMEM258 LINC01144 NAP1L3 CEP63 DNAJC19P2 ENSG00000267952 AC079414.1 CEACAM7 RPL21P74 ENSG00000276100 AC090907.1 ZSWIM5P1 RPL36AP35 SKOR1-AS1 RPL10AP13 RPS2P10 CAPNS1P1 HIF1AN ENSG00000254699
AP005329.2 SMC1A ENSG00000229152 ENSG00000251357 GAREM1 TRIM65 AL031665.2 AC073575.2 ENSG00000223485 LOC100289479 PLSCR4 SLC25A17 AL137026.1 ENSG00000256844 ENSG00000234122 PACSIN3 TRAJ4 EEF2K ENSG00000267786 ENSG00000256799 LOC100419356 MIR3136 ENSG00000230956 MON1B RBM39P1
IFIT1 DNAJC15 ENSG00000283265 MTMR6 TAMM41 SLC25A6P6 C20orf202 RPL7AP48 ENSG00000250300 AL020997.2 RPL4P1 DMTF1 ENSG00000248911 ENSG00000280212 NAV2 DHX58 AP003071.1 CEBPZ ENSG00000131152 ENSG00000197943 AC103858.2 CLCNKB ENSG00000270982 GCC2 TNS2-AS1
WFDC2 OR5B15P PLA2G3 RNU6-171P ENSG00000272135 ENSG00000261233 PAX1 IGSF1 LOC124904403 TRGJP2 SNORD115-42 AC106895.1 AC026474.1 AL354892.2 ENSG00000230668 NUP93-DT AC011497.1 AC018692.1 RN7SKP204 SGIP1 RNY1P16 MORN5 PAQR5-DT KMT5AP2 ZNF609
ENSG00000231027 RNU1-2 ANOS1 ENSG00000243915 ECHS1 AC011466.3 FAM53B ENSG00000270258 ENSG00000242186 LOC124903436 FRK ENSG00000234398 MIR1269B RPL21P26 ENPP1 ENSG00000214321 LOC100420845 ENSG00000259280 OR10G9 SNRPG NKX2-5 SPDYE3 TRIP12 SLC13A3 FLOT2
TCEAL8 RNU7-180P ENSG00000280053 LINC01981 RPL23AP48 LRRC37A17P MMP2 MFN1 ENSG00000279437 MIR432 IGHG4 AC100810.3 AL109807.1 ENSG00000257497 MTFR2 CMA1 H3P31 ENSG00000205971 RNF2 AL807752.3 NOS2P3 MAFA MTCO1P4 ENSG00000237540 KC6
SPATA31D5P RSPO3 SDHD LOC100420532 ELK2AP AC016229.2 THBS4 ENSG00000214281 CEACAMP10 SEMA3A CRADD-AS1 MIR3147 PGD C16orf89 ENSG00000250162 PYROXD1 PALM3 LINC01703 PUM1 KLK13 ENSG00000280027 FDPSP9 RNU6-491P ENSG00000249362 TSEN54
LOC102723324 LOC100422614 ENSG00000264000 AC109462.3 FGL1 ZNF805 LARP7P4 AC009075.1 ENSG00000219375 ENSG00000232185 AC055716.3 LINC02848 ENSG00000237849 ENSG00000235748 LINC00607 RN7SL285P CCDC9B RPS17P3 CD5L ENSG00000252550 ENSG00000259490 ENSG00000279861 LOC124903099 ENSG00000204293 ENSG00000273084
ENSG00000268173 HOXB6 OR1E3 ENSG00000201458 ENSG00000211674 ENSG00000270632 ENSG00000229668 ATP5F1B ENSG00000232633 SEPTIN7P13 IRF4 PKP1 NXF4 NANOG ENSG00000254794 IDH1 SLC12A5-AS1 MIR4257 TDRD12 ENSG00000231743 RPS12P17 ENSG00000163602 RNU6-690P GAK LINC01864
RIT2 KCNIP4 OR7E109P MRGPRX2 QRICH1 ENSG00000257146 AC005479.2 ENSG00000270691 MED23 ENSG00000258653 ENSG00000251431 LINC00906 AC123905.1 ENSG00000236068 AL158151.3 RIDAP1 SCGB1D4 SPDYE18 ENSG00000244730 MIR1245A AC010980.1 AGPAT4-IT1 ENSG00000240800 ERCC4 ADAMTS8
TRBV10-3 MIR3686 ENSG00000226340 TRAJ47 LINC01043 AC084781.1 ENSG00000251015 ENSG00000220913 DRC8 ENSG00000242488 ENSG00000267317 ENSG00000235549 SLC30A7 AC008278.1 SLC5A6 MS4A4E ENSG00000230330 TMPRSS5 EPGN RNU6-1189P RPH3A NFATC1 TRBV23OR9-2 RPL7P3 TRAJ51
HDGFL2 ENSG00000254034 CRNKL1 AC243312.1 SNORA70C REPS2 CLUH RPSAP17 AC211433.2 ENSG00000265798 RNA5SP195 AC010300.1 ENSG00000270992 PENK AC096759.1 MARCHF6 CATSPER2 AC016738.1 KCNK3 RNU6-623P CRYBG2 DYNC2LI1 ENSG00000230729 ENSG00000227141 CWC15
